MP_ABNORMAL_MEDIUM_SPINY_NEURON_MORPHOLOGY
Mus musculus, MSigDB 2026.2.Mm, Mammalian Phenotype Ontology

any structural anomaly of the inhibitory projection neurons located in the striatum that integrate glutamatergic signals arising from the cerebral cortex and thalamus

Exact source: MP:0008462

Members (10):
Zranb1, Zswim6, Slitrk5, Gt(ROSA)26Sor, Rab10, Sp9, Clock, Htt, Gprin3, Shank3
